microRNA set: Myod1
Species: Rattus norvegicus
Database: miEAA, TransmiR Transcription factors precursor

microRNAs (3):
rno-mir-29c-1, rno-mir-3556b-1, rno-mir-29b-2
